# N-acetylglucosaminylphosphatidylinositol deacetylase activity

Organism: Candida albicans SC5314
Source: Gene Ontology annotations
Aspect: molecular function
Evidence codes: IBA biological aspect of ancestor

Catalysis of the reaction: N-acetyl-D-glucosaminylphosphatidylinositol + H2O = D-glucosaminylphosphatidylinositol + acetate. This reaction is the second step of the biosynthesis of glycosylphosphatidylinositol (GPI), used to anchor various eukaryotic proteins to the cell-surface membrane.

Genes annotated directly (1):
- CAALFM_C110320WA (N-acetylglucosaminylphosphatidylinositol deacetylase): enables, IBA

Identifier: GO:0000225
Parent terms: is a hydrolase activity, acting on carbon-nitrogen (but not peptide) bonds, in linear amides; is a deacetylase activity
